8-cell stage cell (Blastomere), Embryo
Homo sapiens, CellMarker 2.0

Cell Ontology: CL:0000353
Papers: Genetic programs in human and mouse early embryos revealed by single-cell RNA sequencing. Nature 2013 (PMID 23892778)
Tissue: Embryo
Condition: normal

Marker genes (19):
- SERTAD1 (SERTA domain containing 1): single-cell sequencing (PMID 23892778)
- C19orf53 (chromosome 19 open reading frame 53): single-cell sequencing (PMID 23892778)
- EIF4G1 (eukaryotic translation initiation factor 4 gamma 1): single-cell sequencing (PMID 23892778)
- ZNF280A (zinc finger protein 280A): single-cell sequencing (PMID 23892778)
- SUPT4H1 (SPT4 homolog, DSIF elongation factor subunit): single-cell sequencing (PMID 23892778)
- DHX9 (DExH-box helicase 9): single-cell sequencing (PMID 23892778)
- ISY1 (ISY1 spliceosome associated protein): single-cell sequencing (PMID 23892778)
- EIF1AD (eukaryotic translation initiation factor 1A domain containing): single-cell sequencing (PMID 23892778)
- ZNRD2 (zinc ribbon domain containing 2): reported as SSSCA1; single-cell sequencing (PMID 23892778)
- DIABLO (diablo IAP-binding mitochondrial protein): single-cell sequencing (PMID 23892778)
- YRDC (yrdC N6-threonylcarbamoyltransferase domain containing): single-cell sequencing (PMID 23892778)
- KDM5B (lysine demethylase 5B): single-cell sequencing (PMID 23892778)
- TBC1D13 (TBC1 domain family member 13): single-cell sequencing (PMID 23892778)
- GTPBP4 (GTP binding protein 4): single-cell sequencing (PMID 23892778)
- HDAC2 (histone deacetylase 2): single-cell sequencing (PMID 23892778)
- SNU13 (small nuclear ribonucleoprotein 13): reported as NHP2L1; single-cell sequencing (PMID 23892778)
- MED31 (mediator complex subunit 31): single-cell sequencing (PMID 23892778)
- FAM32A (family with sequence similarity 32 member A): single-cell sequencing (PMID 23892778)
- LBHD1 (LBH domain containing 1): reported as C11orf48; single-cell sequencing (PMID 23892778)
